Organism: Homo sapiens
Source: miEAA, GO Annotations indirect mature

microRNAs (114):
hsa-miR-8485, hsa-miR-6804-3p, hsa-miR-3160-3p, hsa-miR-6769a-5p, hsa-miR-146b-5p, hsa-miR-7978, hsa-miR-4487, hsa-miR-30a-3p, hsa-miR-7153-5p, hsa-miR-130b-5p, hsa-miR-297, hsa-miR-526b-5p, hsa-miR-3622a-3p, hsa-miR-223-5p, hsa-miR-335-3p, hsa-miR-6086, hsa-miR-4774-5p, hsa-miR-195-5p, hsa-miR-6849-3p, hsa-miR-4267, hsa-miR-490-3p, hsa-miR-4768-5p, hsa-miR-3667-3p, hsa-miR-1288-5p, hsa-miR-4697-5p,
hsa-miR-15a-5p, hsa-miR-136-3p, hsa-miR-4478, hsa-miR-4490, hsa-miR-6515-3p, hsa-let-7b-5p, hsa-miR-3622b-3p, hsa-miR-329-3p, hsa-miR-2681-3p, hsa-miR-6516-5p, hsa-miR-16-5p, hsa-miR-615-3p, hsa-miR-15b-5p, hsa-miR-455-3p, hsa-miR-1909-5p, hsa-miR-7977, hsa-miR-4290, hsa-miR-6848-5p, hsa-miR-1237-5p, hsa-miR-766-3p, hsa-miR-373-5p, hsa-miR-424-3p, hsa-miR-6516-3p, hsa-miR-485-5p, hsa-miR-6512-3p,
hsa-miR-3196, hsa-miR-329-5p, hsa-miR-6865-3p, hsa-miR-6809-3p, hsa-miR-6852-5p, hsa-miR-652-5p, hsa-miR-505-3p, hsa-miR-637, hsa-miR-5189-3p, hsa-miR-371b-3p, hsa-miR-6720-5p, hsa-miR-6817-3p, hsa-miR-377-5p, hsa-miR-3180, hsa-miR-1228-3p, hsa-miR-7110-3p, hsa-miR-541-3p, hsa-miR-4433a-3p, hsa-miR-30e-3p, hsa-miR-7-5p, hsa-miR-616-5p, hsa-miR-4695-5p, hsa-miR-3929, hsa-miR-558, hsa-miR-25-5p,
hsa-miR-548q, hsa-miR-548ad-3p, hsa-miR-6499-3p, hsa-miR-452-3p, hsa-miR-589-5p, hsa-miR-3180-3p, hsa-miR-4456, hsa-miR-567, hsa-miR-670-3p, hsa-miR-6890-3p, hsa-miR-4768-3p, hsa-miR-371b-5p, hsa-miR-5088-3p, hsa-miR-4251, hsa-miR-6769b-5p, hsa-miR-5100, hsa-miR-146a-5p, hsa-miR-4299, hsa-miR-665, hsa-miR-30d-3p, hsa-miR-3924, hsa-miR-658, hsa-miR-323b-3p, hsa-miR-92a-2-5p, hsa-miR-6816-5p,
hsa-miR-4287, hsa-miR-365a-5p, hsa-miR-4685-3p, hsa-miR-7851-3p, hsa-miR-362-3p, hsa-miR-6884-5p, hsa-miR-654-5p, hsa-miR-96-3p, hsa-miR-4753-3p, hsa-miR-6873-3p, hsa-miR-6846-5p, hsa-miR-4330, hsa-miR-6833-3p, hsa-miR-4488

microRNA set: IDP phosphatase activity (GO:1990003)
